Organism: Mus musculus
Source: miEAA, KEGG mature

microRNAs (208):
mmu-let-7b-5p mmu-miR-101a-3p mmu-miR-101c mmu-miR-103-3p mmu-miR-105 mmu-miR-107-3p mmu-miR-10a-5p mmu-miR-10b-5p mmu-miR-1187 mmu-miR-1192 mmu-miR-1193-5p mmu-miR-1195 mmu-miR-1199-5p mmu-miR-122-5p mmu-miR-124-3p mmu-miR-1251-5p mmu-miR-1264-3p mmu-miR-128-3p mmu-miR-129-1-3p mmu-miR-129-2-3p mmu-miR-129-5p mmu-miR-132-3p mmu-miR-133a-3p mmu-miR-136-5p mmu-miR-138-5p
mmu-miR-139-5p mmu-miR-143-3p mmu-miR-144-3p mmu-miR-145a-5p mmu-miR-146a-3p mmu-miR-146a-5p mmu-miR-146b-5p mmu-miR-148a-3p mmu-miR-148b-3p mmu-miR-149-5p mmu-miR-150-5p mmu-miR-152-3p mmu-miR-15a-5p mmu-miR-15b-5p mmu-miR-16-5p mmu-miR-17-5p mmu-miR-181a-5p mmu-miR-181b-5p mmu-miR-1839-5p mmu-miR-1896 mmu-miR-1906 mmu-miR-1907 mmu-miR-190a-5p mmu-miR-1953 mmu-miR-1954
mmu-miR-1955-3p mmu-miR-195a-5p mmu-miR-1967 mmu-miR-196a-5p mmu-miR-196b-5p mmu-miR-1971 mmu-miR-1981-5p mmu-miR-199a-3p mmu-miR-199a-5p mmu-miR-19b-3p mmu-miR-1a-3p mmu-miR-203-3p mmu-miR-205-5p mmu-miR-212-3p mmu-miR-214-3p mmu-miR-216a-5p mmu-miR-217-5p mmu-miR-219a-5p mmu-miR-21a-3p mmu-miR-221-3p mmu-miR-223-3p mmu-miR-23a-3p mmu-miR-24-3p mmu-miR-25-3p mmu-miR-26a-5p
mmu-miR-26b-5p mmu-miR-27a-3p mmu-miR-2861 mmu-miR-290a-5p mmu-miR-291a-3p mmu-miR-292a-5p mmu-miR-294-3p mmu-miR-295-3p mmu-miR-297a-5p mmu-miR-297b-5p mmu-miR-297c-5p mmu-miR-298-5p mmu-miR-301b-3p mmu-miR-302a-3p mmu-miR-302b-3p mmu-miR-302d-3p mmu-miR-3058-5p mmu-miR-3059-5p mmu-miR-3064-5p mmu-miR-3085-3p mmu-miR-3086-3p mmu-miR-3087-3p mmu-miR-3089-5p mmu-miR-3091-3p mmu-miR-3097-3p
mmu-miR-3099-3p mmu-miR-30b-3p mmu-miR-30e-5p mmu-miR-3110-5p mmu-miR-32-5p mmu-miR-322-5p mmu-miR-323-5p mmu-miR-324-3p mmu-miR-328-3p mmu-miR-329-3p mmu-miR-331-3p mmu-miR-331-5p mmu-miR-335-3p mmu-miR-337-3p mmu-miR-339-5p mmu-miR-340-3p mmu-miR-340-5p mmu-miR-344d-3p mmu-miR-344e-3p mmu-miR-3470a mmu-miR-3470b mmu-miR-3471 mmu-miR-3473c mmu-miR-34b-5p mmu-miR-350-3p
mmu-miR-3572-3p mmu-miR-362-3p mmu-miR-362-5p mmu-miR-363-3p mmu-miR-367-3p mmu-miR-379-5p mmu-miR-410-3p mmu-miR-421-5p mmu-miR-423-3p mmu-miR-425-5p mmu-miR-431-5p mmu-miR-451a mmu-miR-466a-5p mmu-miR-466d-5p mmu-miR-466e-5p mmu-miR-466f mmu-miR-466f-3p mmu-miR-466i-3p mmu-miR-466i-5p mmu-miR-466k mmu-miR-466l-3p mmu-miR-466l-5p mmu-miR-466m-3p mmu-miR-466n-3p mmu-miR-466o-3p
mmu-miR-466p-5p mmu-miR-466q mmu-miR-467a-5p mmu-miR-467f mmu-miR-486a-5p mmu-miR-486b-5p mmu-miR-489-3p mmu-miR-495-3p mmu-miR-497a-5p mmu-miR-500-3p mmu-miR-501-3p mmu-miR-503-5p mmu-miR-5101 mmu-miR-5121 mmu-miR-5125 mmu-miR-5127 mmu-miR-5135 mmu-miR-532-3p mmu-miR-541-5p mmu-miR-574-5p mmu-miR-582-5p mmu-miR-592-5p mmu-miR-599 mmu-miR-665-3p mmu-miR-667-3p
mmu-miR-669b-5p mmu-miR-669c-3p mmu-miR-669c-5p mmu-miR-669d-5p mmu-miR-669e-5p mmu-miR-669f-3p mmu-miR-669g mmu-miR-669o-5p mmu-miR-672-3p mmu-miR-673-5p mmu-miR-681 mmu-miR-690 mmu-miR-692 mmu-miR-697 mmu-miR-706 mmu-miR-709 mmu-miR-717 mmu-miR-758-3p mmu-miR-761 mmu-miR-764-5p mmu-miR-7a-1-3p mmu-miR-7a-2-3p mmu-miR-7b-5p mmu-miR-804 mmu-miR-876-5p
mmu-miR-878-3p mmu-miR-883a-3p mmu-miR-883b-3p mmu-miR-9-5p mmu-miR-92a-3p mmu-miR-92b-3p mmu-miR-93-5p mmu-miR-935

microRNA set: Parkinson disease
